LIN28
Homo sapiens, miEAA, NPInter mature

microRNAs (40):
hsa-miR-100-5p, hsa-miR-103a-2-5p, hsa-miR-106b-3p, hsa-miR-10a-3p, hsa-miR-1226-3p, hsa-miR-1247-5p, hsa-miR-125a-3p, hsa-miR-1306-3p, hsa-miR-1307-3p, hsa-miR-16-1-3p, hsa-miR-16-2-3p, hsa-miR-181b-3p, hsa-miR-182-3p, hsa-miR-186-3p, hsa-miR-193b-3p, hsa-miR-19b-1-5p, hsa-miR-200c-3p, hsa-miR-20b-3p, hsa-miR-25-3p, hsa-miR-26a-2-3p, hsa-miR-29a-5p, hsa-miR-29b-2-5p, hsa-miR-301a-3p, hsa-miR-302a-3p, hsa-miR-302b-3p,
hsa-miR-302c-3p, hsa-miR-302d-3p, hsa-miR-30e-3p, hsa-miR-324-3p, hsa-miR-34a-3p, hsa-miR-34c-5p, hsa-miR-3620-5p, hsa-miR-367-3p, hsa-miR-374a-3p, hsa-miR-615-3p, hsa-miR-652-3p, hsa-miR-671-3p, hsa-miR-877-3p, hsa-miR-92a-1-5p, hsa-miR-93-3p
